GO term: glutamate-tRNA(Gln) ligase activity
Species: Xenopus laevis
Database: Gene Ontology annotations
Description: Catalysis of the reaction: tRNA(Glx) + L-glutamate + ATP = glutamyl-tRNA(Glx) + diphosphate + AMP.
Identifier: GO:0050561
Synonyms: glutamate-tRNAGln ligase activity
Parent terms: is a aminoacyl-tRNA ligase activity
Aspect: molecular function
Evidence codes: IEA electronic annotation

Genes annotated directly (2):
- ears2.L (glutamyl-tRNA synthetase 2, mitochondrial L homeolog): enables, IEA
- ears2.S (glutamyl-tRNA synthetase 2, mitochondrial S homeolog): enables, IEA
